Organism: Gallus gallus
Source: Gene Ontology annotations
Aspect: biological process
Evidence codes: IBA biological aspect of ancestor; IEA electronic annotation

Genes annotated directly (2):
- KCNB1 (potassium voltage-gated channel subfamily B member 1): involved in, IBA; IEA
- KCND2 (potassium voltage-gated channel subfamily D member 2): involved in, IBA; IEA

Genes annotated directly: involved in, IBA (21):
GNA14, KCNA1, KCNA10, KCNA3, KCNA6, KCNB2, KCNC1, KCNC2, KCNC4, KCNF1, KCNG1, KCNG2, KCNG3, KCNG4, KCNQ2, KCNS1, KCNS2, KCNS3, KCNV2, LOC107055327, TPCN3

Genes annotated directly: involved in, IEA (5):
AKAP6, KCNIP2, KCNMB2, KCNMB4, SCN8A

Further genes annotated to more specific terms (44):
- A0A8V1A1B4
- ANK2 (ankyrin 2)
- ASIC5 (acid sensing ion channel subunit family member 5)
- CACNA1B (calcium voltage-gated channel subunit alpha1 B)
- CACNA1C (calcium voltage-gated channel subunit alpha1 C)
- CACNA1D (calcium voltage-gated channel subunit alpha1 D)
- CACNA1F (calcium voltage-gated channel subunit alpha1 F)
- CACNA1G (calcium voltage-gated channel subunit alpha1 G)
- CACNA1S (calcium voltage-gated channel subunit alpha1 S)
- CACNA2D1 (calcium voltage-gated channel auxiliary subunit alpha2delta 1)
- CACNB2 (calcium voltage-gated channel auxiliary subunit beta 2)
- CHRNA1 (cholinergic receptor nicotinic alpha 1 subunit)
- CNTNAP1 (contactin associated protein 1)
- DLG1 (discs large MAGUK scaffold protein 1)
- DMD (dystrophin)
- GPD1L (glycerol-3-phosphate dehydrogenase 1 like)
- HCN4 (hyperpolarization activated cyclic nucleotide gated potassium channel 4)
- KCNE1 (potassium voltage-gated channel subfamily E regulatory subunit 1)
- KCNE2 (potassium voltage-gated channel subfamily E regulatory subunit 2)
- KCNE3 (potassium voltage-gated channel subfamily E regulatory subunit 3)
- KCNE4 (potassium voltage-gated channel subfamily E regulatory subunit 4)
- KCNE5 (potassium voltage-gated channel subfamily E regulatory subunit 5)
- KCNH2 (potassium voltage-gated channel subfamily H member 2)
- KCNH6 (potassium voltage-gated channel subfamily H member 6)
- KCNJ2 (Potassium inwardly rectifying channel subfamily J member 2)
- KCNJ5 (Potassium inwardly rectifying channel subfamily J member 5)
- KCNJ8 (Potassium inwardly rectifying channel subfamily J member 8)
- KCNK16 (potassium two pore domain channel subfamily K member 16)
- KCNMB1 (potassium calcium-activated channel subfamily M regulatory beta subunit 1)
- KCNQ1 (potassium voltage-gated channel subfamily Q member 1)
- LOC395944 (voltage-gated sodium channel SNS)
- MTOR (mechanistic target of rapamycin)
- NPR2 (natriuretic peptide receptor 2)
- PKP2 (plakophilin 2)
- RYR2 (ryanodine receptor 2)
- SCN11A (sodium voltage-gated channel alpha subunit 11)
- SCN1A (sodium voltage-gated channel alpha subunit 1)
- SCN3A (sodium voltage-gated channel alpha subunit 3)
- SCN4A (sodium voltage-gated channel alpha subunit 4)
- SCN4B (sodium voltage-gated channel beta subunit 4)
- SCN5A (sodium voltage-gated channel alpha subunit 5)
- SCN9A (sodium voltage-gated channel alpha subunit 9)
- SNTA1 (syntrophin alpha 1)
- YWHAH (tyrosine 3-monooxygenase/tryptophan 5-monooxygenase activation protein eta)

GO term: action potential
A process in which membrane potential cycles through a depolarizing spike, triggered in response to depolarization above some threshold, followed by repolarization. This cycle is driven by the flow of ions through various voltage gated channels with different thresholds and ion specificities.
Identifier: GO:0001508
Parent terms: is a regulation of membrane potential
Child terms with annotated genes: neuronal action potential (13); cardiac muscle cell action potential (27); membrane depolarization during action potential (21); membrane repolarization during action potential (15); action potential propagation (1); regulation of skeletal muscle contraction by action potential (1)
